Organism: Homo sapiens
Source: Enrichr library Jensen COMPARTMENTS
Set type: proteins located in a subcellular compartment
Resource: http://compartments.jensenlab.org/

Genes (58):
- KRT15 (keratin 15)
- RAB1A (RAB1A, member RAS oncogene family)
- HM13 (histocompatibility minor 13)
- SNAR-F (small NF90 (ILF3) associated RNA F)
- RTN4R (reticulon 4 receptor)
- NDUFAB1 (NADH:ubiquinone oxidoreductase subunit AB1)
- LRP5 (LDL receptor related protein 5)
- CYLD (CYLD lysine 63 deubiquitinase)
- HMGA2 (high mobility group AT-hook 2)
- MSRB2 (methionine sulfoxide reductase B2)
- RAB4A (RAB4A, member RAS oncogene family)
- HRG (histidine rich glycoprotein)
- ATN1 (atrophin 1)
- SLC11A2 (solute carrier family 11 member 2)
- RAB7A (RAB7A, member RAS oncogene family)
- NTSR1 (neurotensin receptor 1)
- VIT (vitrin)
- MIP (major intrinsic protein of lens fiber)
- ENTPD1 (ectonucleoside triphosphate diphosphohydrolase 1)
- NPC1L1 (NPC1 like intracellular cholesterol transporter 1)
- MAT1A (methionine adenosyltransferase 1A)
- MAT2A (methionine adenosyltransferase 2A)
- RACK1 (receptor for activated C kinase 1)
- RAB3C (RAB3C, member RAS oncogene family)
- NLRX1 (NLR family member X1)
- ADCY3 (adenylate cyclase 3)
- CALM2 (calmodulin 2)
- CAMLG (calcium modulating ligand)
- NGB (neuroglobin)
- ADH4 (alcohol dehydrogenase 4 (class II), pi polypeptide)
- ADH6 (alcohol dehydrogenase 6 (class V))
- MLEC (malectin)
- AQP1 (aquaporin 1 (Colton blood group))
- OGDH (oxoglutarate dehydrogenase)
- GLUL (glutamate-ammonia ligase)
- NPTXR (neuronal pentraxin receptor)
- MGAM (maltase-glucoamylase)
- CTBP2 (C-terminal binding protein 2)
- SLC11A1 (solute carrier family 11 member 1)
- ADH1A (alcohol dehydrogenase 1A (class I), alpha polypeptide)
- ADH7 (alcohol dehydrogenase 7 (class IV), mu or sigma polypeptide)
- SYMPK (symplekin scaffold protein)
- ADH1B (alcohol dehydrogenase 1B (class I), beta polypeptide)
- CALM3 (calmodulin 3)
- VPS39 (VPS39 subunit of HOPS complex)
- CCL21 (C-C motif chemokine ligand 21)
- PLEKHB1 (pleckstrin homology domain containing B1)
- NIN (ninein)
- RAB5A (RAB5A, member RAS oncogene family)
- NPC2 (NPC intracellular cholesterol transporter 2)
- COL1A2 (collagen type I alpha 2 chain)
- TPT1 (tumor protein, translationally-controlled 1)
- SLC26A2 (solute carrier family 26 member 2)
- DLAT (dihydrolipoamide S-acetyltransferase)
- COL1A1 (collagen type I alpha 1 chain)
- GUSB (glucuronidase beta)
- CALM1 (calmodulin 1)
- UGDH (UDP-glucose 6-dehydrogenase)

Set: Symbiosome
